Organism: Mus musculus
Source: CellMarker 2.0
Tissue: Gingiva
Condition: normal

Marker genes (1):
- Ly6g (lymphocyte antigen 6 family member G): experiment (PMID 34941394)

Cell type: Neutrophil, Gingiva
Cell Ontology: CL:0000775
Papers: Fibrin is a critical regulator of neutrophil effector function at the oral mucosal barrier. Science (New York, N.Y.) 2021 (PMID 34941394)
